Organism: Mus musculus
Source: miEAA, miRWalk GO mature

microRNAs (10):
- mmu-miR-24-3p
- mmu-miR-425-5p
- mmu-miR-31-5p
- mmu-miR-181a-5p
- mmu-miR-30e-5p
- mmu-miR-758-3p
- mmu-miR-223-3p
- mmu-miR-34b-5p
- mmu-miR-7b-5p
- mmu-miR-145a-5p

microRNA set: GO0010389 regulation of g2 m transition of mitotic cell cycle
